Set: MP:0001931 abnormal oogenesis
Species: Mus musculus
Database: Enrichr library MGI Mammalian Phenotype 2017
Set type: genes associated with a phenotype

Genes (18):
Gdf9, Rspo1, Spo11, Dnmt3l, Atm, Oca2, Mad2l2, Prlr, Atr, CCDC169-SOHLH2, Clpp, Pabpc1l, Npr2, Dmc1, Nos3, Gpr3, Irs2, Cdk2
